Organism: Homo sapiens
Source: Enrichr library Rare Diseases AutoRIF ARCHS4 Predictions
Set type: genes associated with a disease
Resource: https://amp.pharm.mssm.edu/geneshot/

Genes (200):
WDR81, C1QC, PLEKHO2, PLXND1, TBC1D2B, FCGRT, SUSD6, SUPT6H, LAP3, ATP13A3, TLN1, CD163, MAFG, CCRL2, CD68, SEC61A1, CD4, VASP, TRAF1, IL1RN, TPCN1, CTSL, SIGLEC1, UPF1, NFKB1,
LHFPL2, IL27, PLAUR, CTSZ, TMBIM1, PTPN1, NFKBIE, SOCS1, SIRPA, PILRA, GBP2, FBRS, RIPK1, MAPKAPK2, GRAMD1A, KHNYN, AMPD3, ZDHHC5, CEBPB, SLC15A3, PPIF, LRP1, MSC, PSAP, CHPF2,
UNC93B1, TICAM1, TGOLN2, IL10RA, ARHGEF2, IL13RA1, PNPLA6, RNF19B, MYO9B, DRAM1, TMEM127, SLAMF7, EHD1, LASP1, CHMP4B, CD274, DNM2, STAT6, FOSL2, ELF4, CSF1R, PPARD, GAK, TNFAIP2, CTSB,
GPR84, CH507-9B2.1, ISY1-RAB43, EMILIN2, LILRB4, ABCC1, LRP10, STX11, CLCN7, ARHGEF11, ARAP1, WDR1, LACTB, TYMP, LGMN, RELB, TGFB1, MOB3C, ENG, GNAI2, SEPTIN9, USP12, FLII, NUCB1, MAP2K3,
METRNL, CTSD, DHX58, CTSA, TRIM25, PLEKHM2, RAB35, TAP1, PML, ZNFX1, CD40, PIK3R5, TRIP10, GRINA, SZRD1, UBE2Z, FTL, MGAT1, ZC3H12A, TNFRSF14, CREG1, SLC2A6, PIM3, LAMP1, LILRB2,
C1QA, SBNO2, APH1A, DOT1L, SRC, STAB1, HELZ2, TMEM51, BCL3, SPSB1, MMP19, CAPZB, CXCL3, TNFRSF1B, MYH9, IFI30, RNASE1, HCK, NFKB2, TNS3, IGF2R, MAN2B1, GAA, TFE3, NINJ1,
TLR2, RAB7B, ICAM1, IFNGR2, EHBP1L1, FURIN, ANXA11, B4GALT5, MVP, TCIRG1, IER3, PPP1R18, GNS, TOM1, IRAK2, OGFR, RAB5C, STK40, ABCD1, FAM20C, TNIP1, GRN, TPP1, FTH1, HEXB,
PRKCD, PFKFB3, SLC43A2, ELL, RAPGEF1, NAGLU, PXDC1, OSCAR, TNFRSF1A, MMP14, SDF4, TSPAN4, EHD4, DUSP5, ARHGAP31, SPHK1, CCR5, FOLR2, IRF5, SQOR, LGALS9, SOCS3, SNX9, NPL, ADORA2A

Set: Fibrosarcoma
